Organism: Danio rerio
Source: FishEnrichr library GO Biological Process 2018
Set type: genes annotated to a Gene Ontology biological process

Genes (18):
- dcxr (dicarbonyl and L-xylulose reductase)
- fbp1a (fructose-bisphosphatase 1a)
- fbp1b (fructose-bisphosphatase 1b)
- fbp2 (fructose-bisphosphatase 2)
- fuca1.1 (alpha-L-fucosidase 1, tandem duplicate 1)
- fuca2 (alpha-L-fucosidase 2)
- fuom (fucose mutarotase)
- galm (galactose mutarotase)
- gdpgp1 (GDP-D-glucose phosphorylase 1)
- man2a1 (mannosidase, alpha, class 2A, member 1)
- man2a2 (mannosidase, alpha, class 2A, member 2)
- man2b1 (mannosidase, alpha, class 2B, member 1)
- man2b2 (mannosidase, alpha, class 2B, member 2)
- oma1 (OMA1 zinc metallopeptidase)
- pgm1 (phosphoglucomutase 1)
- pgm5 (phosphoglucomutase 5)
- pmm2 (phosphomannomutase 2)
- tfap2b (transcription factor AP-2 beta)

Set: hexose metabolic process (GO:0019318)
